microRNA set: Nova1
Species: Mus musculus
Database: miEAA, miRTarBase mature

microRNAs (2):
mmu-let-7b-5p, mmu-miR-362-5p
